ClinVar Gene-Phenotype Associations
Organism: Homo sapiens
Source: Harmonizome
SNP-phenotype associations curated by ClinVar users from various sources

TGFB1 (Diaphyseal dysplasia; An osteosclerosis that has_material_basis_in mutations in the TGFB1 gene which results_in increased bone density located_in long bone. (Human Disease Ontology, DOID_4997))
GFI1 (Neutropenia, nonimmune chronic idiopathic, of adults)
DKC1 (Dyskeratosis congenita X-linked)
SRCAP (Floating-Harbor syndrome; Floating-Harbor syndrome is a genetic developmental disorder characterized by facial dysmorphism, short stature with delayed bone age, and expressive language delay. (Orphanet Rare Disease Ontology, Orphanet_2044))
PDHA1 (Pyruvate dehydrogenase E1-alpha deficiency)
SDHD (Cowden disease 3)
TAF1 (Dystonia 3, torsion, X-linked)
MITF (Waardenburg syndrome type 2A)
APC, ATM (Hereditary cancer-predisposing syndrome:Hereditary cancer-predisposing syndrome)
DNA2 (Seckel syndrome 8)
FANCA (Fanconi anemia, complementation group A)
IL12RB1 (Immunodeficiency 30)
DDC (Deficiency of aromatic-L-amino-acid decarboxylase)
COL7A1 (Recessive dystrophic epidermolysis bullosa)
PALB2 (Fanconi anemia, complementation group N)
ERCC6L2 (Bone marrow failure syndrome 2)
RBPJ (Adams-Oliver syndrome 3)
INPP5E (Joubert syndrome 1)
POU4F3 (Deafness, autosomal dominant 15)
WAS (Severe congenital neutropenia X-linked)
RFXANK (BARE LYMPHOCYTE SYNDROME, TYPE II, COMPLEMENTATION GROUP B)
DICER1 (Goiter, multinodular 1, with or without sertoli-leydig cell tumors)
COL1A1, COL1A2 (Osteogenesis imperfecta type III)
ESR1 (Estrogen resistance)
COL5A2 (Ehlers-Danlos syndrome, type 2)
GJA1 (Oculodentodigital dysplasia, autosomal recessive)
ALDOB (Hereditary fructosuria)
GNRH1 (Hypogonadotropic hypogonadism 12 with or without anosmia)
FLNA (FG syndrome 2)
GDF6 (Microphthalmia, isolated 4)
